Organism: Candida tropicalis MYA-3404
Source: Gene Ontology annotations
Aspect: molecular function
Evidence codes: IEA electronic annotation

Genes annotated directly: enables, IEA (16):
- CTRG_01331 (aldehyde dehydrogenase 9)
- UGA2 (Uga2p)
- HOM2 (aspartate-semialdehyde dehydrogenase)
- PUT2 (1-pyrroline-5-carboxylate dehydrogenase)
- CTRG_01335 (aldehyde dehydrogenase)
- CTRG_01342 (aldehyde dehydrogenase family protein)
- CTRG_00532 (uncharacterized protein)
- MSC7 (meiotic recombination directing protein)
- PRO2 (glutamate-5-semialdehyde dehydrogenase)
- ARG5,6 (bifunctional acetylglutamate kinase/N-acetyl-gamma-glutamyl-phosphate reductase)
- TDH3 (glyceraldehyde-3-phosphate dehydrogenase (phosphorylating))
- CTRG_04561 (uncharacterized protein)
- CTRG_05010 (uncharacterized protein)
- CTRG_02332 (succinate-semialdehyde dehydrogenase (NAD(P)(+)))
- CTRG_04471 (hexadecenal dehydrogenase)
- ALD6 (Ald6p)

Further genes annotated to more specific terms (2):
CTRG_04473, CTRG_04682

GO term: oxidoreductase activity, acting on the aldehyde or oxo group of donors, NAD or NADP as acceptor
Catalysis of an oxidation-reduction (redox) reaction in which an aldehyde or ketone (oxo) group acts as a hydrogen or electron donor and reduces NAD or NADP.
Identifier: GO:0016620
Parent terms: is a oxidoreductase activity, acting on the aldehyde or oxo group of donors
Child terms with annotated genes: N-acetyl-gamma-glutamyl-phosphate reductase (NADP+) activity (2); aldehyde dehydrogenase [NAD(P)+] activity (6); aspartate-semialdehyde dehydrogenase (NADP+) activity (1); glutamate-5-semialdehyde dehydrogenase (NADP+) activity (1); methylmalonate-semialdehyde dehydrogenase (acylating, NAD+) activity (1); succinate-semialdehyde dehydrogenase [NAD(P)+] activity (2); glyceraldehyde-3-phosphate dehydrogenase (phosphorylating, [NAD(P)+] ) activity (1)
